# neuronal dense core vesicle membrane

Organism: Mus musculus
Source: Gene Ontology annotations
Aspect: cellular component
Evidence codes: IDA direct assay; IEA electronic annotation; IEP expression pattern; ISO sequence orthology; ISS sequence or structural similarity

The lipid bilayer surrounding a neuronal dense core vesicle.

Genes annotated directly (6):
- Kif1a (kinesin family member 1A): located in, IEA
- Ptprn (protein tyrosine phosphatase receptor type N): is active in, ISO
- Syt4 (synaptotagmin IV): is active in, IDA (part of hypothalamus) PMID:19136969; IEP (part of hypothalamus) PMID:19136969; IDA (part of hippocampal formation) PMID:19448629 | located in, ISS; IEA; ISO
- Cadps (Ca2+-dependent secretion activator): located in, IEA
- Slc18a2 (solute carrier family 18 (vesicular monoamine), member 2): is active in, ISO
- Syt5 (synaptotagmin V): is active in, IDA (part of brain) PMID:12006594; IEP (part of brain) PMID:12006594

Further genes annotated to more specific terms (1):
Stxbp5

Identifier: GO:0099012
Parent terms: is a dense core granule membrane; part of neuronal dense core vesicle
Child terms with annotated genes: extrinsic component of neuronal dense core vesicle membrane (2)
